ZNF730 (zinc finger protein 730)
Homo sapiens, ChEA3 tissue library, muscle

Content: genes co-expressed with the factor in samples of this tissue

Co-expressed genes (300):
KNL1, KIF20B, ARHGAP11A, CENPF, BUB1B, ASPM, CDK6, ANLN, CENPE, CDCA2, KIF18A, WDHD1, SKA3, DLGAP5, NDC80, KIF14, SKP2, GAS2L3, POLQ, KIF23, KIF20A, TRIM59, ZNF286A, CPSF3, CIP2A,
KIF15, CKAP2L, RACGAP1, RP11-253M7.3, BUB1, CCNB2, SARDH, KATNBL1P3, C18orf54, CIT, TDP1, RP11-365D23.2, SPC24, CEP55, ZNF367, HMMR, SGO2, MIS18BP1, CDCA3, CCNA2, BRCA2, MELK, H2BC4, NPTX2, KIF11,
NEMP2, GSR, UHRF1, H4C11, KNSTRN, XRCC5, RAP1GDS1, CBX5, RP11-381E24.1, CAPRIN1, SRBD1, COL25A1, RP11-598P20.3, G2E3, WDR76, H2AC12, H2BC11, SMARCAD1, CTNNB1, VN1R81P, PDE10A, BRIP1, TTK, CLSPN, PABPC5,
PBK, PRR11, PCDHB8, CSTF3, ZNF627, CENPI, SMC2, ZNF260, SHCBP1, GSTCD, RO60, GPR156, ECT2, ATP2B1, ZNF887P, TRAM1L1, CEP152, H2BC17, TOP2A, HJURP, NCAPG, DIAPH3, LDAH, KNTC1, LMNB1,
RP11-70K10.2, GDI2, ZNF280C, CCDC88A, SEPTIN14P12, ACP4, ZSCAN23, AQR, CENPA, FANCB, N4BP2, REST, DNA2, SET, MASTL, SMC6, MAN2A1, ZNF134, CAPZA1, CPAP, NAP1L1, AC009237.17, AC009238.7, KIF4A, CCNB1,
TPX2, SAMD5, HELLS, ARL6IP1, CAND1, MOB1A, CEP78, DBF4, POLR2B, TOPBP1, CPNE7, AURKA, SCRN1, SPAG5, EZH2, RP11-564D11.3, DEPDC1, H3C13, RBBP9, BNIP3P17, CENPK, PLK4, CTD-2116N17.1, MKI67, RP11-775A1.2,
PHF14, IGF2BP3, DHX15, SLF2, H3C2, BNIP3P38, APPBP2, PCDH9, PTTG1, HTRA1, ERI1, PPP4R1, GGH, STIL, LMO3, H2AC4, KIF2A, RP11-381E24.4, XRN2, NSD2, ZNF625, MSH6, CNN3, KDM1A, CDKN3,
LHFPL2, LYPD6, SACM1L, NOP56P2, NUF2, ATAD2, C10orf55, BIRC5, NEIL3, CENPW, AK5, ZIK1, KIF2C, DUTP2, RAD54B, SLBP, AC004381.6, SUV39H2, ADAM17, AC243687.1, TRAIP, CERS6, CD109, PIMREG, TRA2B,
ZNF311, LMNB2, RAD18, DBH, SLC39A10, DSEL, PRKX, CBFB, ODF2, TASOR, GALNT7, ZNF93, CCDC15, NRAS, SPIN1, TANC2, SS18, EXOC5, PRKDC, H3C12, SGO1, PARPBP, CMTR2, MYBL1, CHEK1,
JAM3, AGPS, SPIN4, SCGN, PSRC1, AGPAT5, CENPO, C4orf46, NCAPD2, CKAP2, CDCA8, ASAP2, TOP2B, COPB2, LRRC40, SSR3, CHML, KIAA1586, CEP97, LAMA2, CENPU, ZNF474, VRK1, RP11-269G24.8, PHTF1,
RTL10, SOD2P1, NUP50, WDFY2, USP51, AUNIP, NUDT21, SUPT16H, ZWILCH, HASPIN, ZC3HAV1L, H2AC16, PCDHB16, H2BC13, GUCY2D, ROS1, NASP, GINS1, TIGD2, SENP1, DNAJB4, PAFAH1B2, HDX, NCBP1, AC021106.1,
SRSF3, TMEFF2, PON2, CTC-359D24.3, NOG, KCTD3, SMARCA5, POLE2, ARHGEF28, HS2ST1, ZDHHC20, H4C1, AP3M1, CDCA4, NEK2, CTDSPL2, CCNF, KIF18B, H3C11, SUSD5, STK17B, CH17-140K24.5, CAPSL, COL5A2, NUP107
